GO term: glycolipid floppase activity
Species: Drosophila melanogaster
Database: Gene Ontology annotations
Description: Catalysis of the movement of a glycolipid from the cytosolic to the exoplasmic leaflet of a membrane, using energy from the hydrolysis of ATP.
Identifier: GO:0034202
Synonyms: glycolipid floppase activity (cytosolic to exoplasmic leaflet)
Parent terms: is a floppase activity
Aspect: molecular function
Evidence codes: ISS sequence or structural similarity

Genes annotated directly (1):
- CG3149 (uncharacterized protein): enables, ISS
